Organism: Homo sapiens
Source: CellMarker 2.0
Tissue: Skin
Condition: normal

Marker genes (20):
- ITGAX (integrin subunit alpha X): company (PMID )
- CCR7 (C-C motif chemokine receptor 7): reported as CD197; company (PMID )
- CD80 (CD80 molecule): company (PMID )
- CD1B (CD1b molecule): company (PMID )
- CD40 (CD40 molecule): company (PMID )
- ITGA4 (integrin subunit alpha 4): company (PMID )
- F4/80: company (PMID )
- CD209 (CD209 molecule): company (PMID )
- CD1C (CD1c molecule): company (PMID )
- CD86 (CD86 molecule): company (PMID )
- CD1A (CD1a molecule): company (PMID )
- MHC Class II: company (PMID )
- LY75 (lymphocyte antigen 75): reported as CD205; company (PMID )
- CD4 (CD4 molecule): company (PMID )
- CD207 (CD207 molecule): company (PMID )
- PDCD1LG2 (programmed cell death 1 ligand 2): reported as CD273; company (PMID )
- CD83 (CD83 molecule): company (PMID )
- ITGAM (integrin subunit alpha M): company (PMID )
- HLA-DR: company (PMID )
- NRP1 (neuropilin 1): reported as CD304; company (PMID )

Cell type: Myeloid dendritic cell, Skin
Cell Ontology: CL:0000782
